# Mycobacterium Gordonae

Organism: Homo sapiens
Source: Enrichr library Rare Diseases GeneRIF ARCHS4 Predictions
Set type: genes associated with a disease
Resource: https://www.ncbi.nlm.nih.gov/gene/about-generif

Genes (200):
PILRA, FPR2, SIRPB1, NOD2, ABTB1, SPI1, ARRB2, LILRA1, OSCAR, WIPF1, TYMP, VASP, GPR84, LILRB3, TMEM127, FGR, OGFR, NINJ1, ADORA2A, CSK, ZDHHC18, RIN3, NCF4, NBEAL2, LAPTM5,
CD86, PPM1M, LSP1, CSF2RB, LILRA6, PSAP, CYBA, MYD88, NPL, HK3, AQP9, NLRC4, PTAFR, STK40, CYTH1, LILRB1, PIK3AP1, RELT, NCF1B, PIK3R5, ELF4, HLA-B, ACSL1, FCGR3A, LITAF,
PTPRE, DOCK2, NCF1, IL17RA, ADGRE5, FPR1, TOM1, SQOR, CORO1A, PRKCD, TRIM25, ARAP1, APBB1IP, SIGLEC14, TGFB1, VAV1, AMPD3, ADGRE2, IRF1, NCF2, RASSF5, FCGRT, CEBPB, FERMT3, PLEKHO1,
NADK, CLEC4E, THEMIS2, MAN2B1, DOK3, CCR1, LCP2, CCR5, SIRPA, TFEB, MGAT1, FCGR2C, P2RY13, PLCB2, TLR8, PTPN6, STXBP2, CD53, ALOX5, EHD1, GRK2, CYTH4, GBP2, GPSM3, CHST15,
ELL, EMILIN2, STX11, PLEKHO2, PARP10, LILRB4, STAT6, BCL3, PARVG, TNFRSF1B, PPP1R18, AOAH, UNC93B1, CFP, TNIP1, MYO1F, CD300LB, HLA-C, PLAUR, EFHD2, NCKAP1L, FCER1G, TLR2, LILRB2, IFNGR2,
HLA-E, GRN, NCF1C, SECTM1, ADAM8, C3AR1, APOBEC3A, SMAP2, WAS, MPEG1, SH3BP1, AP5B1, CD14, LRRC25, CD68, SIGLEC1, ITGAX, HLA-DRB1, PLBD1, NFAM1, VSIR, ZC3H12A, ADA2, CYBB, APOBR,
SLC15A3, LILRA3, RELB, TYROBP, ARHGAP45, IL10RA, SIGLEC9, TBXAS1, GNAI2, DHX58, RPS6KA1, LYN, HCLS1, IRF5, LCP1, ITGAM, SLC43A2, SIGLEC5, SBNO2, IFI30, TAP1, TREM1, RNF19B, FMNL1, IL6R,
EHBP1L1, MX2, CTSZ, CASP5, EVI2B, ARHGAP27, IGSF6, HLA-A, HCK, PLEK, TLR4, NFKB2, RNF149, LGALS9, MYO1G, TNFAIP2, RHOG, ARHGAP30, TNFRSF14, MYO9B, CTSS, GMIP, CD4, TCIRG1, C5AR1
